# Abnormality Of Macular Pigmentation

Organism: Homo sapiens
Source: Harmonizome dataset DisGeNET Gene-Disease Associations
Set type: disease
Association: gene-disease associations curated from genetic association studies
Measurement: genetic association by data aggregation from genome-wide association and other genetic association studies

Abnormality of macular or foveal pigmentation. (Human Phenotype Ontology, HP_0008002)

Genes (25):
- GNB3 (G protein subunit beta 3)
- CACNA1F (calcium voltage-gated channel subunit alpha1 F)
- ABCA4 (ATP binding cassette subfamily A member 4)
- GPR179 (G protein-coupled receptor 179)
- PROM1 (prominin 1)
- RHO (rhodopsin)
- PCYT1A (phosphate cytidylyltransferase 1A, choline)
- SLC52A2 (solute carrier family 52 member 2)
- PRPH2 (peripherin 2)
- NYX (nyctalopin)
- PDE6B (phosphodiesterase 6B)
- GNAT1 (G protein subunit alpha transducin 1)
- TRPM1 (transient receptor potential cation channel subfamily M member 1)
- RD3 (RD3 regulator of GUCY2D)
- CDH3 (cadherin 3)
- CNGB3 (cyclic nucleotide gated channel subunit beta 3)
- SLC24A1 (solute carrier family 24 member 1)
- SLC52A3 (solute carrier family 52 member 3)
- CABP4 (calcium binding protein 4)
- ELOVL4 (ELOVL fatty acid elongase 4)
- CACNA2D4 (calcium voltage-gated channel auxiliary subunit alpha2delta 4)
- SAG (S-antigen visual arrestin)
- GRK1 (G protein-coupled receptor kinase 1)
- GRM6 (glutamate metabotropic receptor 6)
- LRIT3 (leucine rich repeat, Ig-like and transmembrane domains 3)

Link: https://www.disgenet.org/browser/0/1/0/C4024756
